Disease: early-onset epilepsy 3
Species: Homo sapiens
Database: Alliance of Genome Resources disease annotations
Description: An epilepsy characterized by infantile or childhood onset of various types of seizures with variable global developmental delay and intellectual disability that has material basis in heterozygous mutation in the ATP6V0C gene on chromosome 16p13.3.
Identifier: DOID:0070472
Synonyms: early-onset epilepsy 3 with or without developmental delay; EPEO3
Parent terms: is a autosomal dominant disease; is a early-onset epilepsy
Evidence codes: IAGP association of genotype and phenotype; IEA electronic annotation

Associated genes (1):
- ATP6V0C (ATPase H+ transporting V0 subunit c): implicated via orthology, IEA based on Vha16-3 (Dme) | implicated, IAGP
